Signaling by Leptin
Homo sapiens, Harmonizome dataset Reactome Pathways 2014

Link: http://www.reactome.org/PathwayBrowser/#/R-HSA-2586552
Set type: pathway

Genes (26):
- IL6R (interleukin 6 receptor)
- IL6ST (interleukin 6 cytokine family signal transducer)
- STAT5B (signal transducer and activator of transcription 5B)
- SH2B1 (SH2B adaptor protein 1)
- HRAS (HRas proto-oncogene, GTPase)
- MAP2K2 (mitogen-activated protein kinase kinase 2)
- STAT3 (signal transducer and activator of transcription 3)
- MAP2K1 (mitogen-activated protein kinase kinase 1)
- IRS2 (insulin receptor substrate 2)
- PTPN11 (protein tyrosine phosphatase non-receptor type 11)
- MAPK3 (mitogen-activated protein kinase 3)
- STAT5A (signal transducer and activator of transcription 5A)
- LEP (leptin)
- YWHAB (tyrosine 3-monooxygenase/tryptophan 5-monooxygenase activation protein beta)
- NRAS (NRAS proto-oncogene, GTPase)
- KRAS (KRas proto-oncogene, GTPase)
- CDK1 (cyclin dependent kinase 1)
- MAPK1 (mitogen-activated protein kinase 1)
- RAF1 (Raf-1 proto-oncogene, serine/threonine kinase)
- JAK2 (Janus kinase 2)
- SOCS3 (suppressor of cytokine signaling 3)
- IRS1 (insulin receptor substrate 1)
- LEPR (leptin receptor)
- TYK2 (tyrosine kinase 2)
- IL6 (interleukin 6)
- JAK1 (Janus kinase 1)
